Organism: Mus musculus
Source: UniBind robust binding sites (part 1 of 7)
Method: ChIP-seq peaks with a well-placed motif match, within 1000 bases of a transcription start site; from most of the collection's experiments

Genes with a site, most supported first (19486):
Mrpl15, Atp6v1h, Rb1cc1, ENSMUSG00000090031, ENSMUSG00000102706, Vcpip1, Gm39590, Snhg6, Ppp1r42, ENSMUSG00000095780, Cspp1, Arfgef1, A830018L16Rik, Ncoa2, Msc, Terf1, 4930444P10Rik, Rpl7, Eloc, D030040B21Rik, Efhc1, Tram2, Gm28287, ENSMUSG00000102766, Fam135a,
Gm37580, Lmbrd1, Phf3, Ptp4a1, Zfp451, Arhgef4, Lman2l, Sema4c, ENSMUSG00000087589, Cox5b, Actr1b, Vwa3b, Inpp4a, ENSMUSG00000102231, Cracdl, Tsga10, Gm26805, Lipt1, Lonrf2, Npas2, Mrps9, ENSMUSG00000041878, Tgfbrap1, AI597479, Nck2,
Ecrg4, Tpp2, Tex30, Slc39a10, Gls, Nemp2, Mfsd6, Asnsd1, Gm28551, Asdurf, Dnah7a, Gtf3c3, Hspd1, Hspe1, Mars2, Plcl1, Satb2, 1700066M21Rik, 4930558J18Rik, Maip1, Tyw5, Clk1, Ppil3, Nif3l1, Orc2,
Gm15834, Tmem237, ENSMUSG00000097573, Fzd7, Bmpr2, Ica1l, Wdr12, Abi2, Pard3b, Fastkd2, Mdh1b, Klf7, Creb1, Plekhm3, Marchf4, Pnkd, Catip, Ctdsp1, Usp37, Ttll4, Cfap65, Cnppd1, Retreg2, Abcb6, Glb1l,
Stk16, Dnajb2, Stk11ip, Epha4, Gm28386, Acsl3, Utp14b, Wdfy1, ENSMUSG00000104497, Mrpl44, Serpine2, 2310015K22Rik, Rhbdd1, Daw1, Dner, Mir5126, Trip12, Fbxo36, Cab39, Itm2c, Armc9, Cops7b, Dis3l2, Eif4e2, Drc11,
4930434B07Rik, Cops8, Gm28199, Per2, Ift54, Asb1, Hdac4, Gpc1, Ankmy1, Capn10, Crocc2, Sned1, Mterf4, Gm28535, Hdlbp, Septin2, Sept2, Bok, Ing5, Fam174a, St8sia4, Gin1, Ppip5k2, Gm17634, Dsel,
Epb41l5, Ptpn4, Cfap221, Insig2, Gm37174, Slc35f5, Ccnt2, 2900009J06Rik, Ubxn4, Dyrk3, Slc41a1, Slc45a3, Gm29103, Tmcc2, Dstyk, Tmem183a, Klhl12, Gm37935, Kdm5b, Arl8a, Rnpep, Tmem9, Gm37759, Kif21b, Ddx59,
9230116N13Rik, Lhx9, 2310009B15Rik, Dennd1b, Aspm, Cdc73, Rgs2, Tpr, Odr4, Swt1, Trmt1l, Edem3, 2810414N06Rik, Rgl1, Arpc5, Smg7, Lamc1, Glul, Teddm2, Mir8114, Gm9530, Stx6, Xpr1, Axdnd1, Soat1,
Tor3a, Fam20b, Cacybp, 4933417C20Rik, Rabgap1l, Ankrd45, Kifap3, Ccdc181, Nme7, Blzf1, Tiprl, Mpc2, Dcaf6, Mpzl1, Creg1, Ildr2, Uhmk1, 4930500M09Rik, Dusp12, Gm26620, ENSMUSG00000099119, Cfap126, B4galt3, Usp21, Dedd,
Pfdn2, Nit1, Klhdc9, Usf1, Ncstn, Copa, Igsf9, Tagln2, ENSMUSG00000104351, Cfap45, Dusp23, Cadm3, Exo1, Sdccag8, Cep170, Gm26801, Desi2, 4930527J03Rik, Cox20, ENSMUSG00000086350, Drc8, Kif26b, Sccpdh, Coq8a, Sde2,
Pycr2, Cnih4, Cnih3, Fbxo28, Capn2, Susd4, Aida, Brox, Taf1a, Mtarc2, Bpnt1, Slc30a10, Gm2061, Esrrg, Kctd3, Cenpf, Rps6kc1, Flvcr1, ENSMUSG00000097845, Ppp2r5a, Ints7, Dtl, Nek2, Gm38037, Traf5,
Gm26879, Gm10516, Gm37055, Kcnh1, Gm15867, Syt14, 4930503O07Rik, Plxna2, ENSMUSG00000099208, Akap12, Rmnd1, Dcph1, Fbxo5, Cnksr3, Lrp11, Pcmt1, Ppil4, Ginm1, Sash1, Samd5, Stxbp5, ENSMUSG00000112146, Adgb, Rab32, Fbxo30,
ENSMUSG00000097007, Aig1, ENSMUSG00000019865, Vta1, Nhsl1, Slc35d3, Map3k5, Map7, Bclaf1, ENSMUSG00000069713, Ahi1, Hbs1l, Sgk1, Tbpl1, LOC139637970, Rnf146, Hey2, Rwdd1, Gm48045, Tspyl4, Hs3st5, ENSMUSG00000046463, Tube1, Fam229b, Fyn,
Rev3l, Slc60a2b, ENSMUSG00000097890, Slc60a2a, Rpf2, Amd1, Cdk19, Gpr6, Fig4, Ak9, Smpd2, Ppil6, Armc2, 1700016J18Rik, Afg1l, Snx3, Mtres1, Cd24a, Qrsl1, Rtn4ip1, Grik2, Ascc3, Dcbld1, Cep85l, Gm47641,
Mcm9, Asf1a, Fam184a, Tbc1d32, Hsf2, Duxf3, Gcc2, Ranbp2, Ccdc138, ENSMUSG00000055958, Sh3rf3, Septin10, Sowahc, P4ha1, Mcu, ENSMUSG00000071280, Dnajb12, Ddit4, Spock2, Chst3, Lrrc20, Npffr1, Ppa1, Tysnd1, Aifm2,
Fam241b, Supv3l1, 4930507D05Rik, Kifbp, ENSMUSG00000105203, Stox1, Ccar1, Dna2, Rufy2, Hnrnph3, Pbld2, Sirt1, Jmjd1c, Ado, Rhobtb1, A930033H14Rik, Ank3, Ccdc6, Fam13c, ENSMUSG00000037747, Gnaz, Rsph14, Rab36, Specc1l, Snrpd3,
Gucd1, Cabin1, Gstt2, Derl3, Col18a1, Pofut2, Gm10941, Adarb1, Pttg1ip, Cfap410, Pfkl, Agpat3, Pdxk, ENSMUSG00000055704, C2cd4c, Shc2, Gm47163, Tpgs1, Rnf126, Misp, Plppr3, Med16, ENSMUSG00000095023, Abca7, Polr2e,
Gpx4, Stk11, Cbarp, Efna2, Ndufs7, Rps15, Pcsk4, Reep6, Tcf3, ENSMUSG00000089228, Rexo1, Adat3, Scamp4, Csnk1g2, Btbd2, Mob3a, Izumo4, Ap3d1, Oaz1, Sppl2b, Lsm7, Timm13, Lmnb2, Sgta, Thop1,
Zbtb7a, Pias4, Eef2, Zfr2, Matk, Apba3, Mrpl54, Mfsd12, Fzr1, Dohh, Mir6913, Mir1191b, Gna11, AU041133, Txnrd1, Gm38560, Chst11, Nopchap1, Washc4, 1500009L16Rik, Ckap4, Polr3b, ENSMUSG00000097309, Ric8b, Prdm4,
Hsp90b1, Ttc41, ENSMUSG00000092686, ENSMUSG00000054027, 1700113H08Rik, Dram1, Gnptab, Chpt1, Arl1, Gm4925, Gas2l3, Scyl2, 1500026H17Rik, Actr6, Anks1b, Slc25a3, Cfap54, Snrpf, 4933408J17Rik, Nr2c1, Cep83, Cep83os, Plxnc1, Ube2n, Dusp6,
Lrriq1, Ccdc59, Mettl25, Nav3, Osbpl8, Nap1l1, Trhde, ENSMUSG00000084865, Rab3ip, ENSMUSG00000112627, Cpm, Slc35e3, Nup107, Rap1b, Cand1, Tmbim4, Hmga2, Msrb3, ENSMUSG00000086522, Lemd3, Gns, ENSMUSG00000111926, Srgap1, Ppm1h, Mir8104,
Slc16a7, Gm47862, Ctdsp2, Tsfm, Mettl1, Eef1akmt3, Cdk4, Mbd6, Mars1, Coxfa4l2, ENSMUSG00000040195, ENSMUSG00000087163, Zbtb39, Ptges3, Baz2a, Coq10a, Ankrd52, ENSMUSG00000088393, Rnf41, Zc3h10, Pa2g4, Erbb3, Dgka, Ormdl2, Sarnp,
Bloc1s1, Eif4enif1, Drg1, Smtn, Morc2a, Tug1, 4921536K21Rik, Dusp18, Sf3a1, Ccdc157, Tbc1d10a, Cabp7, Znrf3, Mrps24, Pold2, Gck, Ykt6, Camk2b, Snora9, Snhg15, Nacad, Sun3, Gm11992, Vwc2, Vstm2a,
Pno1, Dnaaf10, Cep68, Slc1a4, Sertad2, Lgalsl, Peli1, Wdpcp, Mdh1, Tmem17, B3gnt2, ENSMUSG00000092626, Fam161a, Xpo1, 1700030C12Rik, Fancl, Pnpt1, Ppp4r3b, ENSMUSG00000086725, Cfap36, Ccdc88a, Cimip6, Acyp2, Psme4, Bod1,
Nsg2, Snrnp25, Fgf18, Npm1, Pank3, Fbll1, Rars1, Wwc1, Adra1b, Clint1, Thg1l, Adam19, Nipal4, Cyfip2, Mgat1, Gfpt2, Msantd5l, Phykpl, Rmnd5b, Cdkl3, Ppp2ca, ENSMUSG00000093006, 9530068E07Rik, Uqcrq, Shroom1,
Gm74490, ENSMUSG00000049427, Septin8, A430108G06Rik, Kif3a, Rad50, Irf1, Slc22a5, Slc22a4, Rapgef6, Cdc42se2, Lyrm7, Hint1, Tnip1, Anxa6, Sap30l, 2010001A14Rik, Larp1, Zfp672, ENSMUSG00000087347, Cfap144, Rnf187, Trim17, Iba57, Mrpl55,
2610507I01Rik, ENSMUSG00000093572, Mprip, Cops3, Med9, Med9os, Pemt, Rai1, 4930412M03Rik, Alkbh5, Shmt1, Usp22, Mapk7, B9d1, ENSMUSG00000060808, Epn2, Specc1, Adora2b, Ubb, ENSMUSG00000087120, Zfp287, Arhgap44, Zkscan6, Dnah9, Gm12296,
Tmem220, Stx8, Cfap52, C78197, Myh10, Slc25a35, Pfas, Borcs6, ENSMUSG00000072809, Tmem107, Per1, Rnf227, Wrap53, Zbtb4, Nlgn2, Kctd11, Mir6924, Gm57849, Txndc17, 4933427D14Rik, Med31, 4930563E22Rik, Ankfy1, Rap1gap2, Mettl16,
Tsr1, Sgsm2, Mir212, Mir132, Rpa1, Smyd4, Mir22hg, Myo1c, Ywhae, Doc2b, Liat1, Dbil5, Gemin4, Glod4, Mrm3, Abr, Cpd, Blmh, Ssh2, Trp53i13, Phf12, Traf4, Tlcd1, Mir7653, Supt6,
Sdf2, Spag5, Poldip2, Vma12, Ift20, Tnfaip1, Nlk, Ksr1, Nf1, Mir193a, Crlf3, Atad5, Myo1d, Asic2, Pex12, Ap2b1, Taf15, Aatf, Dhrs11, 4930502E09Rik, Ppm1d, Med13, Rnft1, Vmp1, Ptrh2,
Cltc, Dhx40, Mks1, Cox11, Stxbp4, Tom1l1, Nme2, Spag9, Mycbpap, Lrrc59, Pdk2, Kat7, Gm11520, Fam117a, Gm11521, Spop, Nfe2l1, Mrpl10, Lrrc46, Tbkbp1, Npepps, Gm11592, Gpr179, Snora21, Rpl23,
Lasp1, Cdk12, Stard3, 1700003D09Rik, Pgap3, Ikzf3, Ormdl3, Msl1, Wipf2, Top2a, Igfbp4, Krt10, Acly, Odad4, Dnajc7, Nkiras2, Kcnh4, Hcrt, Psmc3ip, Psme3, Aarsd1, Rundc1, Gm27029, Ptges3l, Rnd2,
Nbr1, Brca1, Dhx8, Dusp3, Cfap97d1, Mpp3, Mpp2, Nags, ENSMUSG00000087339, Hrob, Atxn7l3, Gpatch8, Eftud2, Dnaaf19, Kif18b, Fmnl1, ENSMUSG00000092371, Map3k14, ENSMUSG00000078635, Rprml, Arf2, Cdc27, Myl4, Mettl2, Marchf10,
Cyb561, Gm9910, Dcaf7, Taco1, ENSMUSG00000085255, Map3k3, Strada, Ddx42, Ccdc47, Smarcd2, Ern1, Tex2, Polg2, Ddx5, Cep95, 1810010H24Rik, Bptf, Cacng4, ENSMUSG00000087184, Cep112, Amz2, Wipi1, Prkar1a, Sstr2, Mtnap1,
Vcf1, Cdc42ep4, Sdk2, Rpl38, Dnai2, Btbd17, Gprc5c, Nat9, Slc38a12, Mrpl58, Nt5c, Sumo2, Grb2, Tmem94, Smim5, Galk1, Fbf1, Foxj1, Ubald2, Sphk1, Ube2o, Mgat5b, Sec14l1, Syngr2, Gm20708,
Pgs1, Cyth1, Cep295nl, Engase, Rbfox3, Cbx8, Ccdc40, Tbc1d16, Eif4a3, Sgsh, Slc26a11, Chmp6, Baiap2, Gm11767, Tepsin, Ndufaf8, ENSMUSG00000085636, Oxld1, Ccdc137, Hgs, Arl16, P4hb, Alyref, Anapc11, Mafg,
Cenpx, Lrrc45, Fasn, Ccdc57, Csnk1d, Ogfod3, Hexd, Rab40b, Fn3k, Asxl2, 1110002L01Rik, Efr3b, Dnajc27, Itsn2, Gm3625, Fkbp1b, Wdcp, Atad2b, Rhob, Laptm4a, Wdr35, Ttc32, Smc6, Gen1, ENSMUSG00000097627,
Nbas, Trib2, ENSMUSG00000097580, Lpin1, E2f6, Cimip5, Odc1, Ywhaq, Gm4419, Rsad2, Cmpk2, Sox11, Rps7, Rnaseh1, Tmem18, Prkar2b, 4933406C10Rik, Sypl1, Atxn7l1, F730043M19Rik, Snx13, Crppa, Etv1, Arl4a, Arl4aos,
Ifrd1, Gm7008, Mir1938, Dock4, Zfp277, Immp2l, Dnajb9, Mir5627, Nova1, Nubpl, Arhgap5, Sptssa, Eapp, Psma6, Nfkbia, Ralgapa1, ENSMUSG00000046747, ENSMUSG00000092949, Brms1l, Pax9, Mipol1, Prps1l3, Sec23a, Gemin2, Fbxo33,
Klhl28, Togaram1, Prpf39, Mis18bp1, Mgat2, Rpl36al, Dnaaf2, Klhdc1, Nemf, Arf6, ENSMUSG00000052673, Sos2, Cdkl1, ENSMUSG00000020992, Sav1, Nin, Trim9, ENSMUSG00000112945, Tmx1, Frmd6, ENSMUSG00000113900, Actr10, Psma3, Arid4a, 3110056K07Rik,
Dact1, Gpr135, Jkamp, L3hypdh, Rtn1, Pcnx4, Dhrs7, Six1, Trmt5, Slc38a6, Sertad4b-ps, Sgpp1, Mthfd1, Gm47525, Fntb, Churc1, Max, Fut8, ENSMUSG00000112150, Gphn, Gm48226, Atp6v1d, Eif2s1, ENSMUSG00000097729, Gm30025,
Galnt16, ENSMUSG00000097801, Erh, Slc39a9, Susd6, Gm47941, Slc8a3, Ttc9, Map3k9, ENSMUSG00000113303, Sipa1l1, Gm48242, Psen1, Numb, Dnal1, Pnma1, ENSMUSG00000113776, Mideas, Fam161b, Coq6, Entpd5, Bbof1, Ltbp2, Ylpm1, Dlst,
Eif2b2, Acyp1, Zc2hc1c, Ttll5, Erg28, Ift43, Gpatch2l, Angel1, Irf2bpl, Cipc, Zdhhc22, Tmem63c, Gstz1, Pomt2, Tmed8, Samd15, Ahsa1, Vipas39, ENSMUSG00000106561, Tshr, Cep128, Sel1l, Galc, Gm47439, Kcnk10,
Spata7, Ptpn21, Zc3h14, Ttc8, Foxn3, 1700064M15Rik, Gm48296, Calm1, Gpr68, Chga, Mir1936, Lyset, Moap1, Ubr7, Gm20604, Gon7, Gm28051, Btbd7, Unc79, Fam181a, Gm29508, Otub2, Ppp4r4, ENSMUSG00000088789, Tunar,
Atg2b, Gskip, Ak7, Papola, Bcl11b, Ccdc85c, ENSMUSG00000097847, Cyp46a1, Eml1, Evl, Wars1, Wdr25, Ppp2r5c, Hsp90aa1, Wdr20, Mok, 4921507G05Rik, Cinp, Tecpr2, Rcor1, Cdc42bpb, Eif5, Mark3, 2810029C07Rik, Tmem179,
Siva1, ENSMUSG00000103898, Clba1, Cdca4, Tedc1, Dync2i1, Gm48079, Esyt2, Cdca7l, Dnah11, Itgb8, 2810429I04Rik, Asb13, Net1, ENSMUSG00000053499, Klf6, Gtpbp4, Mtr, Lgals8, Ero1b, Lyst, Gng4, B3galnt2, Ggps1, Arid4b,
AW209491, Mplkip, Sugct, Cdk13, Rala, ENSMUSG00000113528, Yae1d1, Gm48778, Epdr1, ENSMUSG00000105014, H3c10, H1f5, Zfp184, Gm11280, Pom121l2, Zfp322a, Abt1, H4c8, Gm11335, H1f4, BC005537, D130043K22Rik, Mrs2, Dcdc2a, E2f3,
Uqcrfs1, A530084C06Rik, Gmds, ENSMUSG00000113965, Bphl, Slc22a23, Gm15908, Prpf4b, ENSMUSG00000113170, Fars2, Lyrm4, Rreb1, Ssr1, Riok1, Cage1, Txndc5, Slc35b3, ENSMUSG00000096932, ENSMUSG00000114491, Pak1ip1, A730081D07Rik, Smim13, Ranbp9, Mcur1, Rnf182,
Gm33195, Rbm24, Fam8a1, Nup153, Rnf144b, Id4, ENSMUSG00000097375, Ptpdc1, Phf2, ENSMUSG00000086889, Card19, Fgd3, Ippk, Cenpp, Nol8, Gm32834, Shc3, Secisbp2, Diras2, Auh, Nfil3, Sptlc1, Sfxn1, Gm48623, ENSMUSG00000025867,
Simc1, Cltb, Faf2, Rnf44, Zfp346, Rab24, Lman2, Prr7, Pdlim7, Ddx41, ENSMUSG00000114633, Smad5, ENSMUSG00000098614, ENSMUSG00000098328, ENSMUSG00000098732, Klhl3, Hnrnpa0, Kif27, ENSMUSG00000114208, Gm34354, ENSMUSG00000021557, ENSMUSG00000114526, Naa35, Isca1, ENSMUSG00000089875,
Dapk1, Ptch1, Ercc6l2, Cdk20, ENSMUSG00000113696, ENSMUSG00000110393, Tent4a, Ube2ql1, Med10, Ice1, Mrpl36, Clptm1l, Tppp, Gm15912, Pdcd6, Ell2, ENSMUSG00000114125, Gpr150, Slf1, 2210408I21Rik, Arrdc3, ENSMUSG00000089827, Cetn3, ENSMUSG00000097793, Mir9-2,
ENSMUSG00000102969, Hapln1, Ssbp2, Zcchc9, Fam151b, Tent2, Scamp1, Tbca, Pde8b, Zbed3, Poc5, Polk, Cert1, Hmgcr, Gfm2, Nsa2, Enc1, Arhgef28, Foxd1, Tnpo1, Ptcd2, Mrps27, Bdp1, Kdg4, Cenph,
Ccnb1, Slc30a5, Pik3r1, Mast4, Srek1, Ppwd1, Cenpk, Rgs7bp, Rnf180, ENSMUSG00000042590, Zswim6, Ercc8, Ndufaf2, Elovl7, Depdc1b, ENSMUSG00000090358, Pde4d, Plk2, Gpbp1, Ccno, Gzmk, Cspg4b, Parp8, Emb, Gm17509,
Mrps30, ENSMUSG00000097411, Hmgcs1, Nim1k, ENSMUSG00000114369, ENSMUSG00000072723, Gm26661, Cfap20dc, 4930455B14Rik, Ptprg, Fezf2, Atxn7, Slc4a7, Lrrc3b, Ngly1, Oxsm, Thrb, Nr1d2, Ube2e1, Ppp3cb, 1810062O18Rik, Usp54, ENSMUSG00000099966, Chchd1, ENSMUSG00000097577,
Ndst2, Camk2g, Gm30108, Vcl, Ap3m1, Adk, Kat6b, Samd8, Vdac2, A430057M04Rik, Comtd1, Kcnma1, 4930519K11Rik, Pde12, ENSMUSG00000096052, Mir7672, Ccdc66, Wnt5a, Selenok, Actr8, Tkt, Nek4, Glt8d1, Spcs1, Dnah1,
Gm49217, Dph3, Oxnad1, 1700024G13Rik, Gdf10, Bmpr1a, Ccser2, Ghitm, Dydc1, Ptger2, Txndc16, Gpr137c, Fermt2, Gmfb, Samd4, Fbxo34, Atg14, ENSMUSG00000021846, Tmem260, Naa30, Slc35f4, Ttc5, Pip4p1, Gm49342, Pnp,
Dad1, Abhd4, Oxa1l, Mrpl52, Prmt5, Haus4, Ajuba, 1700123O20Rik, Acin1, Homez, Ppp1r3e, Slc22a17, Ngdn, Gm49020, Dcaf11, ENSMUSG00000053588, Ipo4, Tm9sf1, Gm49747, Tinf2, Gm49067, Cpap, Mphosph8, Zmym2, Gja3,
Cryl1, Ift88, Sap18, Mir3077, Ska3, Mrpl57, Micu2, ENSMUSG00000097303, Mtmr6, Amer2, ENSMUSG00000101797, Spata13, Mipep, Mipepos, Tnfrsf19, ENSMUSG00000115627, Sacs, Spryd7, Fam124a, Fdft1, Fam167a, Xkr6, Kctd9, Cdca2, Chmp7,
ENSMUSG00000114316, Ccar2, Sorbs3, Gm49417, Slc39a14, Nudt18, Dmtn, Fndc3a, Rcbtb2, Itm2b, Med4, Sucla2, Lrch1, Cog3, Tsc22d1, Ccdc122, Lacc1, Enox1, Dnajc15, Akap11, Wbp4, Elf1, Sugt1, Cnmd, Pibf1,
Dis3, Cln5, Mycbp2, Ednrb, Obi1, Ndfip2, Gpr180, Dnajc3, Hs6st3, Rap2a, Gm5089, Pcca, Tmtc4, Nalcn, Ghr, Fbxo4, Oxct1, Prkaa1, Lifr, Wdr70, Cplane1, Nipbl, Spef2, Dnajc21, Brix1,
Rad1, Npr3, Mtmr12, Golph3, 1810049J17Rik, Drosha, 6030458C11Rik, Myo10, Retreg1, Marchf11, Otulin, Otulinl, Gm49233, Ctnnd2, Ropn1l, Gm49208, Rpl30, ENSMUSG00000115685, Osr2, Rgs22, Spag1, Pabpc1, Ywhaz, Gm34529, Grhl2,
Gm16136, Ncald, Klf10, Gm49077, Oxr1, Kcnv1, Dscc1, Deptor, Gm9920, Derl1, 9130401M01Rik, Zhx1, Gm29394, Gm15943, Tmem65, Rnf139, Gm49356, Mtss1, Sqle, Trib1, Myc, Cyrib, Asap1, Efr3a, Kcnq3,
Gm27242, Dnaaf11, ENSMUSG00000091412, Zfat, ENSMUSG00000093387, Fam135b, Chrac1, 4933427E11Rik, Jrk, Ly6e, Top1mt, Rhpn1, Mafa, Zc3h3, Tigd5, Zfp707, ENSMUSG00000116120, Ccdc166, Mapk15, Puf60, Nrbp2, Plec, Sharpin, Maf1, Wdr97,
Hsf1, Bop1, Dgat1, Adck5, Cpsf1, Zftraf1, Ppp1r16a, Lrrc14, Recql4, C030006K11Rik, Rbfox2, Txn2, Eif3d, ENSMUSG00000092375, Cacng2, Kctd17, ENSMUSG00000116260, Gga1, ENSMUSG00000084864, Pdxp, Triobp, Ankrd54, Eif3l, Polr2f, 1700088E04Rik,
Pick1, Gm49486, Pla2g6, Maff, Fam227a, Cby1, Gtpbp1, Dnal4, Cbx6, Npcd, Pdgfb, Atf4, Tnrc6b, Gm49512, Adsl, Sgsm3, Xpnpep3, St13, L3mbtl2, Tob2, Gm49476, Polr3h, Xrcc6, Snu13, Ccdc134,
Srebf2, Smdt1, Naga, Rrp7a, Cyb5r3, Gm49463, Ttll1, Mcat, Shisal1, Rtl6, Arhgap8, Nup50, Siral2, Ribc2, Smc1b, Atxn10, Wnt7b, AU022754, Gtse1, Celsr1, Tbc1d22a, Tafa5, Creld2, Alg12, Ttll8,
Mlc1, Hdac10, Plxnb2, Dennd6b, Sbf1, Sco2, ENSMUSG00000079242, Gm44502, Shank3, ENSMUSG00000118456, Rabl2, Slc2a13, Gxylt1, Adamts20, Twf1, Ano6, ENSMUSG00000097643, Hdac7, Senp1, ENSMUSG00000097150, Ccdc184, Kansl2, Drc2, Arf3, Tuba1a,
Gm49450, Spats2, Kcnh3, 1700120C14Rik, Mcrs1, Prpf40b, Gm16537, Lima1, Gm49494, Dip2b, Atf1, Slc11a2, Gm5475, Tfcp2, Pou6f1, Slc4a8, Scn8a, Acvr1b, Tamalin, A330009N23Rik, Nr4a1, Gm49499, Espl1, Gm49479, Pfdn5,
Myg1, Sp1, Map3k12, Tarbp2, Hoxc13, Cbx5, Zfp385a, Zfp597, ENSMUSG00000005983, Trap1, Adcy9, Tfap4, Glis2, Hmox2, Ubald1, Anks3, Dnaaf8, Rogdi, Glyr1, Ubn1, Alg1, Eef2kmt, Gm41414, Pmm2, Tmem186,
Hapstr1, Clec16a, Socs1, Zc3h7a, Rsl1d1, 2610020C07Rik, Mrtfb, A930007A09Rik, Abcc1, Clxn, Prkdc, Mcm4, Cebpd, Spidr, Pkp2, Yars2, Ypel1, Crkl, P2rx6, Lrrc74b, Ccdc74a, Med15, B3gnt5, Klhl24, Yeats2,
Abcc5, Ap2m1, 2510009E07Rik, Tmem41a, Senp2, Tra2b, Etv5, Eif4a2, St6gal1, BC106179, Opa1, Fam43a, Acap2, Ppp1r2, Bdh1, Gm15743, Pigx, Cep19, Rnf168, Dynlt2b, Pcyt1a, Tfrc, Tnk2, Rubcn, Lrch3,
Lmln, Sec22a, Slc49a4, ENSMUSG00000086324, Kpna1, Iqcb1, Eaf2, Golgb1, Gm49599, Gpr156, Gsk3b, Cfap91, Tmem39a, Igsf11, Lsamp, Ccdc191, Qtrt2, Zdhhc23, Spice1, Cfap44, Atg3, Slc35a5, Ift57, Cblb, Alcam,
Nfkbiz, Zbtb11, ENSMUSG00000102101, Pcnp, Tfg, Tomm70a, Cmss1, St3gal6, Arl6, 4930547E14Rik, 4930453N24Rik, Zfp654, Cggbp1, Htr1f, Chmp2b, Cadm2, Hspa13, Cxadr, D16Ertd472e, Mrpl39, Rwdd2b, Usp16, Bach1, Sod1, Scaf4,
Cfap298, ENSMUSG00000116607, Synj1, A930006K02Rik, Gm49626, Gm49625, Ifngr2, Donson, Gm10785, Cryzl1, Itsn1, Mrps6, Slc5a3, Gm49711, Rcan1, Setd4, Cbr3, C2cd2, Scaf8, Gm21926, Arid1b, Dynlt1a, Dynlt1c, Ezr, Rsph3b,
Gm49719, ENSMUSG00000023809, Fndc1, Rsph3a, Gm1604a, Cep43, Mpc1, Prr18, T2, Pde10a, 1700010I14Rik, Qki, Prkn, Pacrg, Map3k4, 4732491K20Rik, Mrpl18, Tcp1, Wdr27, 1600012H06Rik, Fam120b, Psmb1, Chd1, Lnpep, Ppp2r1a,
Gm49761, Zfp948, Zfp943, Zfp942, Gm53023, Srrm2, ENSMUSG00000117488, Pdpk1, Tedc2, E4f1, Mlst8, Pkd1, Zfp598, Noxo1, Gfer, Rps2, Snora64, Snora78, ENSMUSG00000090101, Ift140, Telo2, Unkl, Baiap3, Ube2i, Cacna1h,
Tekt4, Lmf1, Ciao3, Metrn, Gm50367, Stub1, Wdr90, Mcrip2, Rab40c, Gm16278, Pigq, Capn15, 1700022N22Rik, Axin1, Arhgdig, Dusp1, Ergic1, Crebrf, Mir3083, Syngap1, Zbtb9, Gm50253, Tcp11, Gm50238, ENSMUSG00000117575,
Tbc1d22b, Tmem217, Tmem217b, Gm28052, Zfand3, Gm50019, Btbd9, Gm50240, Gm50244, Rsph1, Pde9a, Pknox1, Gm50455, U2af1, Sik1, Hsf2bp, Rrp1b, Wiz, ENSMUSG00000084600, Zfp799, Dhx16, Gnl1, Prr3, ENSMUSG00000118642, Tdrd6,
Slc25a27, Cyp39a1, Rcan2, Enpp5, Spats1, Aars2, Drc5, Slc35b2, Hsp90ab1, Slc29a1, Rsph9, Polh, Xpo5, Lrrc73, Zfp318, Dnph1, Mir6976, Ptk7, Mrpl2, Klc4, Mea1, Klhdc3, Pex6, Cnpy3, Rpl7l1,
Trerf1, Ccnd3, Tomm6, Frs3, Gm21981, Kif6, Dazl, Plcl2, Tbc1d5, Satb1, Sh3gl1, Chaf1a, Ubxn6, Plin5, Mydgf, Fem1a, Uhrf1, Safb2, Safb, Micos13, Rfx2, Mllt1, Gtf2f1, ENSMUSG00000109739, Crb3,
Fer, Ankrd12, Mtcl1, Rab12, Lama1, Tmem200c, Gm38593, Zbtb14, ENSMUSG00000117069, Tgif1, Myl12a, Gm49909, Lpin2, Emilin2, Smchd1, Clip4, Lclat1, Galnt14, Ehd3, Dpy30, Crim1, ENSMUSG00000117648, Strn, Cebpz, Ndufaf7,
Prkd3, Qpct, Cdc42ep3, Gm17315, Hnrnpll, Srsf7, Ttc39d, Dhx57, Morn2, Cdkl4, Map4k3, ENSMUSG00000054957, Thumpd2, Eml4, Zfp36l2, Thada, 4930500A05Rik, Dync2li1, Gm49969, Prepl, Camkmt, Mcfd2, Calm2, Msh6, Foxn2,
Ppp1r21, Nrxn1, ENSMUSG00000071033, ENSMUSG00000105477, Crem, Gm6225, Zeb1, ENSMUSG00000063087, ENSMUSG00000103138, Arhgap12, Odad2, Ccny, Abhd3, 4930563E18Rik, Ankrd29, Taf4b, Garem1, Nol4, Mapre2, Zfp24, Ino80c, Fhod3, ENSMUSG00000054745, Tpgs2, AW554918,
Slc25a46, ENSMUSG00000092124, Sap130, Iws1, Map3k2, Epb41l4a, Fam13b, Nme5, Brd8, Kif20a, Cdc23, Kdm3b, Reep2, Egr1, Etf1, Hspa9, Ctnna1, Matr3, Paip2, Gm50163, Spata24, Gm50318, ENSMUSG00000118358, Psd2, Pura,
Cystm1, Slc35a4, Apbb3, Ndufa2, Ik, Pcdhb1, Gm26672, BC037039, Rnf14, Nr3c1, Yipf5, Stk32a, Jakmip2, Mcc, A930012L18Rik, Trim36, ENSMUSG00000103616, Fem1c, Tmed7, Eif1a, Sema6a, Tnfaip8, Srfbp1, Sncaip, Snx24,
Prdm6, Cep120, Marchf3, Tcof1, Camk2a, Hmgxb3, ENSMUSG00000102778, Txnl1, Wdr7, Fech, Nedd4l, ENSMUSG00000114210, Gm50368, Malt1, ENSMUSG00000117860, Grp, Rax, Gnal, Prelid3a, Rnmt, Mims1, Tcf4, 4930503L19Rik, Stard6, Poli,
Mex3c, Mapk4, Gm9925, Cxxc1, Cfap53, Rpl17, Dym, Gm20544, Smad7, Zbtb7c, Ier3ip1, ENSMUSG00000117732, Katnal2, Atp5f1a, Haus1, Pstpip2, Setbp1, Naa12, Txnl4a, Slc66a2, Ctdp1, Gm10524, 4930445N18Rik, Gm50413, Zfp407,
Cndp2, Timm21, Fbxo15, Socs6, Dok6, Ppp6r3, Ankrd13d, Sptbn2, Rbm4b, Ccs, Ccdc87, Bbs1, Slc29a2, Brms1, Rab1b, Klc2, ENSMUSG00000117710, Sf3b2, Gm50203, ENSMUSG00000118263, Eif1ad, Banf1, Sart1, ENSMUSG00000117959, Fosl1,
Mus81, ENSMUSG00000117966, Kat5, Rela, Znrd2, Gm50387, Malat1, Syvn1, Znhit2, Arl2, Ppp2r5b, Ehd1, Gm14963, Sf1, ENSMUSG00000079467, Rasgrp2, Slc22a12, Gpr137, Bad, Plcb3, Stip1, Macrod1, Otub1, Naa40, Rcor2,
Zfta, Mir6991, Plaat5, Slc3a2, Tmem179b, Snora57, 1810009A15Rik, Mir5136, Gm49416, Eef1g, Fth1, Fads2, Fads1, Dagla, Lrrc10b, Saxo4, Tmem216, Tmem138, Cyb561a3, Tmem109, Prpf19, Patl1, ENSMUSG00000086213, Tle4, Psat1,
Vps13a, ENSMUSG00000046388, Rfk, D030056L22Rik, Cemip2, Klf9, Smc5, Apba1, Entrep1, Tjp2, Pabir1, Pip5k1b, ENSMUSG00000117979, Zng1, Kank1, Rfx3, D930032P07Rik, Glis3, Spata6l, Rcl1, Jak2, Ric1, A930007I19Rik, Stambpl1, Kif20b,
A830019P07Rik, Kif11, Tbc1d12, Tctn3, Entpd1, Arhgap19, Frat1, Frat2, Rrp12, Pgam1, Mms19, Ubtd1, Morn4, Pi4k2a, Zfyve27, Sfrp5, Crtac1, R3hcc1l, Got1, Slc25a28, BC037704, Entpd7, Dnmbp, Chuk, Bloc1s2,
Sema4g, Lzts2, Sfxn3, Poll, Dpcd, Npm3, Gm15491, Armh3, 4930505N22Rik, Gbf1, Slc68a1, Actr1a, Trim8, Arl3, Sfxn2, Cnnm2, Nt5c2, Pcgf6, Pdcd11, Atp5mk, Neurl1a, Sh3pxd2a, Stn1, Slk, Sfr1,
Cfap43, Gsto2, ENSMUSG00000092966, Itprip, Cfap58, Add3, Mxi1, ENSMUSG00000118369, Smndc1, ENSMUSG00000117768, Smc3, Rbm20, Casp7, Adrb1, Ablim1, Fhip2a, B230217O12Rik, Atrnl1, Gfra1, Eno4, Pdzd8, Rab11fip2, ENSMUSG00000091378, ENSMUSG00000043623, Fam204a,
Sfxn4, Grk5, Csf2ra, Rpp38, Meig1, Frmd4a, Sephs1, Optn, Camk1d, Sec61a2, ENSMUSG00000085818, Usp6nl, ENSMUSG00000118578, Atp5f1c, Kin, Ankrd16, Fbh1, Gm37811, Trdmt1, Hacd1, Stam, Stamos, Arl5b, Nsun6, Mllt10,
Dnajc1, Bmi1, 4930426L09Rik, Pip4k2a, Gm13344, 4921504E06Rik, Otud1, Enkur, Thnsl1, Pdss1, ENSMUSG00000069136, Yme1l1, Mastl, Ehmt1, Pnpla7, Mrpl41, Nsmf, ENSMUSG00000092845, Nelfb, Tubb4b, Grin1, Sapcd2, Npdc1, Edf1, Ajm1,
Camsap1, Ubac1, Tmem250, Qsox2, Gpsm1, Snapc4, Gm13563, Pmpca, Entr1, Sec16a, 0610009E02Rik, Snora17, Snhg7os, Surf4, Stkld1, Cacfd1, Fam163b, Brd3os, Wdr5, Rxra, Ralgds, Gtf3c5, Ak8, Spaca9, Ddx31,
Gtf3c4, Ttf1, Setx, Rapgef1, Coq4, Trub2, Odf2, Gle1, Sptan1, Dync2i2, Endog, Spout1, Dolpp1, Ptpa, Ier5l, Ntmt1, Fnbp1, Gpr107, D330023K18Rik, Ncs1, Abl1, Gm13427, LOC139307843, Nup214, Prrc2b,
Uck1, Golga2, Swi5, Ptges2, Eeig1, Ak1, Cdk9, Mir2861, Mir3960, Tor2a, Ttc16, Ptrh1, Niban2, Gm13523, Lrsam1, Rpl12, Ralgps1, Zbtb43, Mapkap1, Gapvd1, Hspa5, Cntrl, Gsn, Stom, Gm13446,
Morn5, Ndufa8, Rc3h2, Dennd1a, Lhx2, Wdr38, ENSMUSG00000085755, Rpl35, Scai, Ppp6c, Acvr2a, Orc4, Mbd5, Rif1, Stam2, Arl6ip6, Prpf40a, Nr4a2, Gpd2, ENSMUSG00000054181, Pkp4, Ccdc148, Rbms1, Psmd14, Grb14,
Slc38a11, Mir6337, Galnt3, Gm28638, Lrp2, Bbs5, Ubr3, Erich2, Erich2os, Gorasp2, Gm26558, Dcaf17, Mettl8, Dync1i2, Hat1, Metap1d, Dlx2, Pdk1, Rapgef4, Wipf1, Chn1, Atf2, Atp5mc3, Mtx2, Hnrnpa3,
Gm24574, Agps, Ift70b, Ift70a1, Ube2e3, Dnajc10, Nup35, Zswim2, ENSMUSG00000097187, Timm10, Mtch2, Kbtbd4, Ndufs3, ENSMUSG00000091037, Ptpmt1, Celf1, Psmc3, Gm13778, Arfgap2, Cstpp1, Harbi1, Atg13, ENSMUSG00000075036, ENSMUSG00000087018, Slc35c1,
Prdm11, Cd82, Alkbh3, Ttc17, 2810002D19Rik, Gm10801, Nat10, Caprin1, Lmo2, A930018P22Rik, D430041D05Rik, Hipk3, Prrg4, Rcn1, Pax6os1, Mpped2, Kif18a, Bdnf, Lin7c, Ccdc34, Ano3, Slc12a6, ENSMUSG00000096764, Emc4, Emc7,
Fmn1, Actc1, Dph6, Gm13972, Spred1, Fam98b, Srp14, Bmf, Pak6, Ankrd63, Chst14, Rmdn3, Gchfr, Ino80, Itpka, Mapkbp1, Gm28042, ENSMUSG00000087458, Jmjd7, Cdan1, Ubr1, Ccndbp1, Trp53bp1, Map1a, Serf2,
Gatm, Sema6d, Shc4, Dtwd1, Fam227b, Usp8, Trpm7, Kcnip3, Nphp1, Bub1, Mertk, Chchd5, Ckap2l, Gm14023, Stk35, Nop56, Vps16, Pced1a, Ptpra, Mrps26, 4930473A02Rik, Mir6973b, Adissp, ENSMUSG00000087405, Ap5s1,
Smox, 5330413P13Rik, Prnp, Prn, Cds2, Shld1, Gm22245, Mcm8, Trmt6, Crls1, Gm14104, Tmx4, Ankef1, Mkks, Slx4ip, Gm56450, Btbd3, Ism1, ENSMUSG00000085071, Tasp1, Macrod2, Kif16b, Dstn, Snx5, Mgme1,
Kat14, Pet117, Polr3f, Dzank1, Sec23b, Slc24a3, Naa20, Crnkl1, Cfap61, Kiz, Gzf1, Syndig1, ENSMUSG00000074737, Abhd12, Nanp, Nsfl1c, Rspo4, Fam110a, Scrt2, Rem1, H13, Bcl2l1, Ttll9, Tm9sf4, Kif3b,
ENSMUSG00000079001, Commd7, Necab3, E2f1, Zfp341, ENSMUSG00000097602, Chmp4b, Raly, Eif2s2, Ahcy, ENSMUSG00000109877, Trp53inp2, Gss, ENSMUSG00000085010, Eif6, Gm16098, Cep250, 6430550D23Rik, Ergic3, Spag4, Phf20, Cnbd2, Scand1, Epb41l1, Rab5if,
5430405H02Rik, Samhd1, Rbl1, Ghrh, Nnat, Tti1, Rprd1b, D630003M21Rik, Slc32a1, Gm14204, Gm14205, Ppp1r16b, Dhx35, Zhx3, Ptprt, 9430021M05Rik, Srsf6, Ift52, Mybl2, ENSMUSG00000053353, Fitm2, Ttpal, Serinc3, 0610039K10Rik, Pkig,
Ywhab, Stk4, Sys1, Gm14302, Gm20458, Dbndd2, Pigt, Dnttip1, Wfdc3, Snx21, Zswim1, Pltp, Ncoa5, Zfp334, Sulf2, Prex1, Trp53rkb, Arfgef2, Znfx1, Zfas1, Gm25878, ENSMUSG00000098430, Gm14291, Slc9a8, Rnf114,
Spata2, Ube2v1, Mocs3, Dpm1, ENSMUSG00000093752, Kcng1, Nfatc2, Atp9a, Pfdn4, Gm16796, Dok5, Rae1, Pmepa1, Ankrd60, Gnas, Prelid3b, Cdh4, Adrm1, Mrgbp, ENSMUSG00000098051, Ppdpf, Fndc11, Abhd16b, Rgs19, Polr3k,
Pex2, Zc2hc1a, Hey1, Fabp5, E2f5, Armc1, Tbl1xr1, Gm43672, Ect2, 1700125G22Rik, Nceh1, Ghsr, Fndc3b, Pld1, ENSMUSG00000109716, 1700112D23Rik, Eif5a2, Rpl22l1, ENSMUSG00000103827, Egfem1, Mecom, ENSMUSG00000085702, Mynn, Lrrc34, Lrriq4,
Prkci, Skil, Pik3ca, Mfn1, Actl6a, Ndufb5, Mrpl47, Usp13, Pex5l, Ccdc39, Fxr1, Sox2, Anxa5, 1810062G17Rik, Mir7009, Ccna2, Bbs7, Trpc3, Cetn4, Bbs12, Gm43439, Intu, Hspa4l, Larp1b, Pgrmc2,
D3Ertd751e, Sclt1, Elf2, Naa15, Setd7, 5031434O11Rik, Gm38200, Foxo1, Nhlrc3, Proser1, Frem2, Ufm1, Ccna1, 4931419H13Rik, Spart, Dclk1, Pfn2, Selenot, Erich6, Siah2, 4930593A02Rik, Plch1, Gmps, Tiparp, 4931440P22Rik,
Mir8120, Lekr1, Mlf1, Mfsd1, Schip1, Smc4, Rapgef2, 6430573P05Rik, Fnip2, 4930589L23Rik, Pdgfc, Map9, Lrat, Trim2, ENSMUSG00000074513, Tmem154, Fbxw7, Glt28d2, Gm37240, ENSMUSG00000106508, Lrba, Etv3, Bcan, Gm3764, Rhbg,
Smg5, Sema4a, Lmna, Arhgef2, ENSMUSG00000093390, Ash1l, Dap3, Clk2, Thbs3, Mtx1, Mir92b, Krtcap2, Trim46, Zbtb7b, Gm15417, Pygo2, Pbxip1, Il6ra, Gm42809, Atp8b2, Tpm3, Jtb, Dennd4b, Slc27a3, Ints3,
Lce1m, Tdrkh, ENSMUSG00000097515, Gm42463, Mrpl9, Oaz3, Riiad1, Snx27, Rfx5, ENSMUSG00000085956, Cdc42se1, Mllt11, Setdb1, Gm37500, Arnt, Ensa, Prpf3, Gm26594, Aph1a, Sf3b4, ENSMUSG00000097204, Bola1, Lix1l, Pex11b, Gm42957,
Pias3, Gphr, Gja5, Prkab2, Tent5c, ENSMUSG00000053957, Atp1a1, Slc22a15, Trim33, Syt6, Magi3, Ddx20, Inka2, Lrif1, Kcna2, Slc6a17, Ahcyl1, Ampd2, Gm12500, Psma5, ENSMUSG00000085102, Cfap276, Elapor1, ENSMUSG00000088185, Tmem167b,
Wdr47, Stxbp3, Prpf38b, Ntng1, Prmt6, ENSMUSG00000105509, Cdc14a, Rtca, Slc72a1, Plppr5, Snx7, ENSMUSG00000097311, Mir137, ENSMUSG00000093000, ENSMUSG00000104178, Rwdd3, Tlcd4, Gclm, ENSMUSG00000057359, Mir760, ENSMUSG00000105057, Sec24d, Snora24, ENSMUSG00000104960, Camk2d,
Ank2, Larp7, Zgrf1, Pitx2, Gar1, Casp6, Sec24b, ENSMUSG00000097761, Cyp2u1, Papss1, Tacr3, Cisd2, Ube2d3, 4930539J05Rik, Ppp3ca, H2az1, ENSMUSG00000105676, Trmt10a, Mttp, Rap1gds1, Bmpr1b, Gtf2b, Pkn2, 9530052C20Rik, Gm43646,
Selenof, Hs2st1, Sh3glb1, Odf2l, Ddah1, 2410004B18Rik, Syde2, Lpar3, Ssx2ip, ENSMUSG00000097293, Nexn, Cryz, Tyw3, Erich3, Lrriq3, Fpgt, Negr1, ENSMUSG00000085084, Zranb2, ENSMUSG00000105834, Ptger3, 1810013D15Rik, Cth, Lrrc7, Rps20,
Gm24016, Fam110b, Ubxn2b, Sdcbp, Rab2a, Clvs1, ENSMUSG00000085558, Cfap418, ENSMUSG00000106355, Ndufaf6, Trp53inp1, Ints8, Tmem67, Cibar1, Triqk, Tmem64, Rmdn1, Ttpa, Ccnc, Coq3, Ndufaf4, Fut9, Manea, Casp8ap2, Ankrd6,
Rragd, Pm20d2, Pnrc1, Rngtt, Gm11934, Cnr1, Slc35a1, Cfap206, Tmem215, Dnaja1, Mir207, B4galt1, Bag1, Chmp5, Dcaf12, Kif24, Nudt2, Fam219a, Dnai1, Rpp25l, Dctn3, Galt, Vcp, Fancg, Stoml2,
Atosb, Unc13b, Rusc2, Or13j1, Reck, Glipr2, Rnf38, Mir5106, ENSMUSG00000086211, Zcchc7, Grhpr, Frmpd1, Exosc3, Dcaf10, Slc25a51, Shb, Ccdc180, Tdrd7, Ncbp1, Tstd2, Foxe1, ENSMUSG00000087383, Trmo, Tbc1d2, Tgfbr1,
Alg2, Sec61b, Nr4a3, Stx17, Erp44, Invs, Plppr1, Pgap4, Grin3a, Slc44a1, Fsd1l, Rad23b, Klf4, Elp1, Abitram, ENSMUSG00000085654, Pakap, Txn1, Dnajc25, ENSMUSG00000092345, Slc31a2, Slc31a1, Fkbp15, Wdr31, Pole3

Transcription factor: Rfx1 (regulatory factor X, 1 (influences HLA class II expression))
